Organism: Homo sapiens
Source: GenCC gene-disease validity submissions

Genes (1):
- FBP1 (fructose-bisphosphatase 1): strong (autosomal recessive, Genomics England PanelApp); strong (autosomal recessive, Labcorp Genetics (formerly Invitae)) PMID:9382095 PMID:19259699; supportive (autosomal recessive, Orphanet) PMID:9382095 PMID:12126934; definitive (autosomal recessive, G2P) PMID:7763253 PMID:12126934; 2 more

Disease: fructose-1,6-bisphosphatase deficiency
Identifier: MONDO:0009251
